Organism: Homo sapiens
Source: miEAA, miRPathDB GO Biological process mature

microRNAs (3):
- hsa-miR-363-3p
- hsa-miR-367-3p
- hsa-miR-5681b

microRNA set: regulation of actin nucleation
